microRNA set: XXbac-B444P24.8
Species: Homo sapiens
Database: miEAA, NPInter mature

microRNAs (5):
hsa-miR-149-3p, hsa-miR-188-3p, hsa-miR-328-3p, hsa-miR-425-5p, hsa-miR-490-3p
